# IL12RB2

Organism: Homo sapiens
Source: miEAA, miRTarBase mature

microRNAs (15):
hsa-miR-525-5p, hsa-miR-625-5p, hsa-miR-6513-5p, hsa-miR-7-5p, hsa-miR-200b-5p, hsa-miR-3180-5p, hsa-miR-450a-1-3p, hsa-miR-493-5p, hsa-miR-200a-5p, hsa-miR-887-5p, hsa-miR-3913-5p, hsa-miR-151a-3p, hsa-miR-129-5p, hsa-miR-3122, hsa-miR-520a-5p
